myotonic dystrophy type 1
Caenorhabditis elegans, Alliance of Genome Resources disease annotations

A myotonic disease that is characterized by progressive muscle wasting and weakness affecting the distal skeletal and smooth muscles of lower legs, hands, neck, and face along with myotonia and cataracts and has material basis in the autosomal dominant inheritance of the DMPK gene containing an expansion of a CTG trinucleotide repeat in the non-coding region.

Identifier: DOID:11722
Synonyms: congenital myotonic dystrophies; congenital myotonic dystrophy; DM; DM1; dystrophia myotonica; dystrophia myotonica 1
Parent terms: is a myotonic disease; is a Nervous System Heredodegenerative Disorders
Child terms with annotated genes: Axenfeld-Rieger syndrome type 1 (1)
Evidence codes: IEA electronic annotation; IMP mutant phenotype

Associated genes (7):
- alp-1 (LIM zinc-binding domain-containing protein;PDZ and LIM domain protein Zasp): marker via orthology, IEA based on LDB3 (Hsa)
- asd-1 (RRM domain-containing protein): marker via orthology, IEA based on RBFOX2 (Hsa)
- etr-1 (RRM domain-containing protein): implicated via orthology, IEA based on CELF1 (Hsa)
- fox-1 (Sex determination protein fox-1): marker via orthology, IEA based on RBFOX2 (Hsa)
- mbl-1 (Muscleblind-like protein): implicated via orthology, IEA based on mbl (Dme)
- unc-39 (Homeobox protein unc-39): implicated, IMP (ct73) PMID:15282156
- unc-75 (RRM domain-containing protein): implicated via orthology, IEA based on bru3 (Dme)

Further genes annotated to more specific terms (1):
unc-30
